Regulation of signaling by CBL
Homo sapiens, Harmonizome dataset Reactome Pathways

Link: http://www.reactome.org/PathwayBrowser/#/R-HSA-912631
Set type: pathway
Association: protein-pathway associations from curated pathways
Measurement: association by literature curation

Genes (18):
GRB2, CRK, CBL, CRKL, BLNK, VAV1, SYK, YES1, PIK3R2, LYN, RAPGEF1, PIK3R1, PIK3CD, PIK3CA, PIK3R3, HCK, FYN, PIK3CB
